Organism: Gallus gallus
Source: miRDB v6.0
Method: targets predicted by MirTarget, scored from 50 to 100; a score above 80 is most likely real

Predicted targets, score 80 to 90 (177):
PTPN21, TAB3, LOC420368, EVI5, KCNJ6, SIX5, ERP44, ZNF385D, ZNF750, RANBP3L, HESX1, SRP68, AKAP7, DCX, EFCAB11, TXK, KLHL15, GCNT7, NOL4, HEMGN, DUSP27, MAGI3, NAF1, ATRNL1, ZC3H7A,
EOGT, GUCY1A2, LRRC49, Lnx2b, CDR2, ANP32A, TPPP, YTHDF3, KDM8, COLEC12, KCTD5, SQLE, PDCD6IP, LRR1, CTC1, PTPN3, C21orf91, RABL3, C1GALT1, FBXL21, CHN2, MBOAT2, PHACTR2, CCDC169, SLC6A2,
RFX7, APBB2, SMARCE1, GALNT7, SLC39A10, FXR1, TSNARE1, KCNB2, EGFR, CDC73, KCNF1, STOM, GDAP1, PPP1R42, THAP1, HECW2, MIDEAS, NEXMIF, GPD1L, PAWR, SYT4, FYCO1, BRD3, AQP9, NEPRO,
PPP2R3A, MYH11, KCTD12, TBC1D8, ABCG2, CALHM2, LOC693265, MAGI2, SHC3, FREM1, PPARA, RIMS1, ENTREP1, PSMC3IP, SCAF8, RAD50, SLC25A43, P2RX5, KBTBD11, SNRK, MCOLN2, KLHL11, SMG1, BTF3L4, SCCPDH,
ZFYVE28A, ZFHX3, JAM2, AUH, BCR, STK39, TNFRSF19, SSR1, RPS6, MYPN, ARID4A, NKRF, PHF14, STRADB, EPG5, ATAD2B, TATDN3, ERCC6L2, SLC44A5, UHRF1BP1L, MFAP3L, KRT24, MOV10L1, THAP12, AOX1,
HVCN1, COMMD6, MLLT3, SPIA4, MGLL, NPAS3, DCDC2, CCSER1, GOLGA5, LYST, HRH1, HHIP, ETNPPL, CHRM3, DYNLRB1, ABHD18, PDS5A, RECK, CLCN1, GART, ECM2, USP38, SHISA6, RAD51B, NCOA5,
RSPH14, NIPAL1, RNF186, BEND4, PRELID3B, ARPC5L, ZNF518B, WDR33, LMCD1, LOC107056693, TLCD4, ACOX3, IPCEF1, UPF3A, ELP4, NTS, CCSER2, TGFBR1, SIM1, TROVE2, GPR6, SETD7, KCNQ5, GPR149, SULT,
GLOD5, HSPB3

Predicted targets, score 90 to 100 (96):
- ABHD10 (abhydrolase domain containing 10)
- ADAMTS5 (ADAM metallopeptidase with thrombospondin type 1 motif 5)
- AIM1 (absent in melanoma 1)
- ANAPC10 (anaphase promoting complex subunit 10)
- BCL11A (BCL11 transcription factor A)
- BMP6 (bone morphogenetic protein 6)
- BRD9 (bromodomain containing 9)
- BTG4 (BTG anti-proliferation factor 4)
- CCDC117 (coiled-coil domain containing 117)
- CCDC186 (coiled-coil domain containing 186)
- CCDC6 (coiled-coil domain containing 6)
- CEBPZ (CCAAT/enhancer binding protein zeta)
- CLASP2 (cytoplasmic linker associated protein 2)
- CLCN4 (chloride voltage-gated channel 4)
- CLOCK (clock circadian regulator)
- COL12A1 (collagen type XII alpha 1 chain)
- CPXM2 (carboxypeptidase X, M14 family member 2)
- CYBRD1 (cytochrome b reductase 1)
- DENND3 (DENN domain containing 3)
- DIAPH2 (diaphanous related formin 2)
- DNAJA4 (DnaJ heat shock protein family (Hsp40) member A4)
- DPF3 (double PHD fingers 3)
- DUSP16 (dual specificity phosphatase 16)
- EIF1AX (eukaryotic translation initiation factor 1AX)
- EOLA1 (endothelium and lymphocyte associated ASCH 1)
- ERAP1 (endoplasmic reticulum aminopeptidase 1)
- FER (fer (fps/fes related) tyrosine kinase)
- FLRT2 (fibronectin leucine rich transmembrane protein 2)
- FUT9 (fucosyltransferase 9)
- GBE1 (1,4-alpha-glucan branching enzyme 1)
- GDF10 (growth differentiation factor 10)
- GLI2 (GLI family zinc finger 2)
- GNA14 (G protein subunit alpha 14)
- GNPDA2 (glucosamine-6-phosphate deaminase 2)
- GSPT2 (G1 to S phase transition 2)
- HENMT1 (HEN methyltransferase 1)
- HERC1 (HECT and RLD domain containing E3 ubiquitin protein ligase family member 1)
- HLCS (holocarboxylase synthetase)
- HS3ST1 (heparan sulfate-glucosamine 3-sulfotransferase 1)
- INSYN2A (inhibitory synaptic factor 2A)
- KCNJ15 (potassium inwardly rectifying channel subfamily J member 15)
- KDM7A (lysine demethylase 7A)
- KMT5B (lysine methyltransferase 5B)
- LIFR (LIF receptor subunit alpha)
- MACIR (macrophage immunometabolism regulator)
- MAGT1 (magnesium transporter 1)
- MAPK4 (mitogen-activated protein kinase 4)
- MEOX2 (mesenchyme homeobox 2)
- MTARC1 (mitochondrial amidoxime reducing component 1)
- NAV2 (neuron navigator 2)
- NFATC3 (nuclear factor of activated T-cells 3)
- NR2C2 (nuclear receptor subfamily 2 group C member 2)
- NSUN3 (NOP2/Sun RNA methyltransferase family member 3)
- NUP153 (nucleoporin 153)
- PARP9 (poly(ADP-ribose) polymerase family member 9)
- PCGF3 (polycomb group ring finger 3)
- PDK4 (pyruvate dehydrogenase kinase 4)
- PHC3 (polyhomeotic homolog 3)
- PHF5A (PHD finger protein 5A)
- PLAU (plasminogen activator, urokinase)
- POU2F1 (POU class 2 homeobox 1)
- PRDM11 (PR/SET domain 11)
- PRTFDC1 (phosphoribosyl transferase domain containing 1)
- PTP4A1 (protein tyrosine phosphatase type IVA, member 1)
- QKI (QKI, KH domain containing RNA binding)
- RAB21 (RAB21, member RAS oncogene family)
- RALA (RAS like proto-oncogene A)
- RBM6 (RNA binding motif protein 6)
- RGS1 (regulator of G-protein signaling 1)
- ROCK2 (Rho associated coiled-coil containing protein kinase 2)
- ROR1 (receptor tyrosine kinase like orphan receptor 1)
- RUNX1T1 (RUNX1 translocation partner 1)
- SCAF11 (SR-related CTD-associated factor 11)
- SEL1L (SEL1L ERAD E3 ligase adaptor subunit)
- SELENOT (selenoprotein T)
- SGMS2 (sphingomyelin synthase 2)
- SGTB (small glutamine rich tetratricopeptide repeat containing beta)
- SH3GLB1 (SH3 domain containing GRB2 like endophilin B1)
- SHROOM2 (shroom family member 2)
- SLC17A5 (solute carrier family 17 member 5)
- SLTM (SAFB like transcription modulator)
- SNAP91 (synaptosome associated protein 91)
- STIM2 (stromal interaction molecule 2)
- STRN (striatin)
- SVIL (supervillin)
- SYNPO2 (synaptopodin 2)
- TBC1D23 (TBC1 domain family member 23)
- TEAD4 (TEA domain transcription factor 4)
- TOB1 (transducer of ERBB2, 1)
- TRHDE (thyrotropin releasing hormone degrading enzyme)
- TTBK2 (tau tubulin kinase 2)
- UBE2K (ubiquitin conjugating enzyme E2 K)
- UNC5D (unc-5 netrin receptor D)
- WDSUB1 (WD repeat, sterile alpha motif and U-box domain containing 1)
- XKR6 (XK related 6)
- ZDHHC21 (zinc finger DHHC-type containing 21)

Transcript models since retired from RefSeq, score 80 or more (232):
XM_004942106, XM_004940439, XM_015290317, XM_015278928, XM_004936099, XM_015284639, XM_015299217, XM_015286659, XM_015282771, XM_015276149, XM_015283234, XM_015275744, XM_015284651, XM_015283741, XM_015299442, XM_015284765, XM_418070, XM_015282776, XM_015276143, XM_004940221, XM_015293130, XM_015276145, XM_015291974, XM_419507, XM_015278894,
XM_015275740, XM_420577, XM_015299443, XM_015278903, XM_015275742, XM_015280105, XM_004936094, XM_015278176, XM_015288956, XM_015298411, XM_015284644, XM_015280180, XM_015285396, XM_015292012, XM_015287191, XM_015280177, XM_015278932, XM_015278173, XM_015286790, XM_015280157, XM_015284777, XM_015284768, XM_015280168, XM_015295887, XM_004948523,
XM_015278177, XM_015284642, XM_004939894, XM_015278174, XM_015295906, XM_418290, XM_004945071, XM_015287475, XM_015289489, XM_015284645, XM_015281499, XM_015288452, XM_015284654, XM_015278179, XM_004936599, XM_015294277, XM_015286791, XM_015281295, XM_015294074, XM_015299391, XM_015284776, XM_015280389, XM_015284649, XM_015284767, XM_004938345,
XM_004936092, XM_015284641, XM_004942018, XM_004936096, XM_015291213, XM_015275747, XM_015278175, XM_015278933, XM_015285719, XM_004945280, XM_015278178, XM_015280182, XM_015288794, XM_015285491, XM_015284779, XM_015285492, XM_015289941, XM_015276144, XM_015284813, XM_015286809, XM_015280178, XM_015281398, XM_015299392, XM_015286660, XM_015286653,
XM_004936054, XM_015280154, XM_015282980, XM_015285459, XM_418719, XM_015284661, XM_004941414, XM_015288799, XM_015288805, XM_015276140, XM_015300112, XM_015283742, XM_015284730, XM_015299394, XM_015284770, XM_015283577, XM_015283693, XM_015289942, XM_004935074, XM_015278931, XM_015291646, XM_004941321, XM_015285457, XM_015284659, XM_015302242,
XM_015275741, XM_015287663, XM_015299235, XM_015276141, XM_015291907, XM_015284782, XM_015287192, XM_015284643, XM_015284784, XM_015287193, XM_015284771, XM_015280152, XM_015286656, XM_015284650, XM_015277954, XM_015300595, XM_015299362, XM_015284653, XM_015287966, XM_015289953, XM_015276148, XM_015282619, XM_004940442, XM_015291052, XM_015278910,
XM_015285456, XM_015301374, XM_015288026, XM_015282770, XM_015284658, XM_003643054, XM_004942108, XM_004937723, XM_015284781, XM_015280175, XM_015285552, XM_015288398, XM_015299230, XM_015298002, XM_015286823, XM_015284787, XM_015284647, XM_015280483, XM_015290629, XM_015284656, XM_015286792, XM_015293232, XM_015292963, XM_004937725, XM_015278929,
XM_015284766, XM_015284655, XM_004937731, XM_015278701, XM_015284542, XM_015291648, XM_004936967, XM_015280179, XM_015284814, XM_015296239, XM_015280165, XM_015284652, XM_015278930, XM_415450, XM_015280169, XM_015292547, XM_004937722, XM_015284640, XM_015285458, XM_004936093, XM_015289608, XM_015276139, XM_015274672, XM_015286808, XM_015290885,
XM_015285386, XM_015284660, XM_015294037, XM_015281308, XM_015281385, XM_004941419, XM_015278650, XM_015280166, XM_015296083, XM_015286017, XM_015278489, XM_015301571, XM_004945282, XM_015280485, XM_015280167, XM_015280086, XM_015290874, XM_015287974, XM_015284780, XM_015292964, XM_015284769, XM_015291913, XM_004936106, XM_015288813, XM_004936095,
XM_015284774, XM_015284773, XM_015287969, XM_421638, XM_015275746, XM_015289832, XM_015288454

microRNA: gga-miR-30a-3p
